Organism: Homo sapiens
Source: miEAA, GO Annotations indirect mature (part 2 of 2)

microRNAs, continued:
hsa-miR-6504-3p, hsa-miR-6840-5p, hsa-miR-1295b-3p, hsa-miR-362-3p, hsa-miR-629-3p, hsa-miR-6865-3p, hsa-miR-548as-3p, hsa-miR-1470, hsa-miR-3179, hsa-miR-215-5p, hsa-miR-16-2-3p, hsa-miR-6074, hsa-miR-3667-5p, hsa-miR-5691, hsa-miR-939-3p, hsa-miR-4466, hsa-miR-4283, hsa-miR-548aa, hsa-miR-3191-5p, hsa-miR-6881-5p, hsa-miR-3942-3p, hsa-miR-324-5p, hsa-miR-4529-3p, hsa-miR-548t-3p, hsa-miR-3198,
hsa-miR-3197, hsa-let-7c-5p, hsa-miR-4455, hsa-miR-3529-3p, hsa-miR-216a-5p, hsa-miR-548o-3p, hsa-miR-6807-3p, hsa-miR-3117-5p, hsa-miR-520d-5p, hsa-miR-4709-5p, hsa-miR-4328, hsa-miR-1199-5p, hsa-miR-7852-3p, hsa-miR-548ae-3p, hsa-miR-4719, hsa-miR-26a-5p, hsa-miR-1233-5p, hsa-miR-3688-3p, hsa-miR-4290, hsa-miR-6088, hsa-miR-8055, hsa-miR-558, hsa-miR-7113-5p, hsa-miR-4291, hsa-miR-6720-3p,
hsa-miR-513c-3p, hsa-miR-6720-5p, hsa-miR-520e-3p, hsa-miR-4675, hsa-miR-3144-5p, hsa-miR-708-3p, hsa-miR-5692c, hsa-miR-5088-3p, hsa-miR-876-3p, hsa-miR-301a-3p, hsa-miR-1237-5p, hsa-miR-449b-3p, hsa-miR-548f-3p, hsa-miR-4722-5p, hsa-miR-103a-3p, hsa-miR-1249-5p, hsa-miR-6757-5p, hsa-miR-27b-5p, hsa-miR-921, hsa-miR-8052, hsa-miR-6500-5p, hsa-miR-23a-5p, hsa-miR-200c-3p, hsa-miR-151b, hsa-miR-612,
hsa-miR-6770-3p, hsa-miR-145-5p, hsa-miR-875-3p, hsa-miR-4770, hsa-miR-6746-3p, hsa-miR-4287, hsa-miR-367-3p, hsa-miR-4317, hsa-miR-433-3p, hsa-miR-4755-5p, hsa-miR-3908, hsa-miR-3196, hsa-miR-410-3p, hsa-miR-452-5p, hsa-miR-6798-5p, hsa-miR-186-5p, hsa-miR-550a-3-5p, hsa-miR-3616-5p, hsa-miR-5694, hsa-miR-3924, hsa-miR-5011-5p, hsa-miR-205-3p, hsa-miR-133a-3p, hsa-miR-2355-5p, hsa-miR-496,
hsa-miR-4689, hsa-miR-6879-3p, hsa-miR-33b-3p, hsa-miR-548k, hsa-miR-6790-3p, hsa-miR-7847-3p, hsa-miR-675-5p, hsa-miR-1180-3p, hsa-miR-6843-3p, hsa-miR-4648, hsa-miR-4799-3p, hsa-miR-6816-3p, hsa-miR-125b-5p, hsa-miR-3136-3p, hsa-miR-6894-5p, hsa-miR-765, hsa-miR-519c-3p, hsa-miR-548ay-3p, hsa-miR-4704-5p, hsa-miR-4712-3p, hsa-miR-3152-5p, hsa-miR-6882-5p, hsa-miR-27b-3p, hsa-miR-6732-3p, hsa-miR-4796-3p,
hsa-miR-6887-5p, hsa-miR-1255b-5p, hsa-miR-1245a, hsa-miR-6893-3p, hsa-miR-526b-3p, hsa-miR-1182, hsa-miR-6861-3p, hsa-miR-1248, hsa-miR-548c-3p, hsa-miR-7111-5p, hsa-miR-568, hsa-miR-1238-5p, hsa-miR-7159-3p, hsa-miR-6764-5p, hsa-miR-335-5p, hsa-miR-4437, hsa-miR-627-5p, hsa-miR-5590-3p, hsa-miR-6769a-5p, hsa-miR-3159, hsa-miR-8058, hsa-miR-515-5p, hsa-miR-6731-5p, hsa-miR-1257, hsa-miR-516b-3p,
hsa-miR-508-3p, hsa-miR-7113-3p, hsa-miR-6747-3p, hsa-miR-5001-3p, hsa-miR-224-3p, hsa-miR-6780a-3p, hsa-miR-6724-5p, hsa-miR-569, hsa-miR-505-3p, hsa-miR-6805-3p, hsa-miR-651-3p, hsa-miR-5588-5p, hsa-miR-3116, hsa-miR-186-3p, hsa-miR-548al, hsa-miR-128-3p, hsa-miR-5680, hsa-miR-4741, hsa-miR-1825, hsa-miR-616-3p, hsa-miR-105-5p, hsa-miR-624-5p, hsa-miR-296-3p, hsa-miR-876-5p, hsa-miR-6815-3p,
hsa-miR-24-3p, hsa-miR-433-5p, hsa-miR-4653-3p, hsa-miR-2467-3p, hsa-miR-4644, hsa-miR-8081, hsa-miR-3689e, hsa-miR-6752-3p, hsa-miR-6763-5p, hsa-miR-6811-5p, hsa-miR-4478, hsa-miR-6805-5p, hsa-miR-4297, hsa-miR-6855-5p, hsa-miR-6780a-5p, hsa-miR-664b-3p, hsa-miR-365a-5p, hsa-miR-3190-3p, hsa-miR-539-3p, hsa-miR-132-3p, hsa-miR-1910-3p, hsa-miR-4710, hsa-miR-7161-5p, hsa-miR-494-3p, hsa-miR-5703,
hsa-miR-1252-3p, hsa-miR-6842-5p, hsa-miR-9500, hsa-miR-1322, hsa-miR-7154-5p, hsa-miR-1909-5p, hsa-miR-548at-3p, hsa-miR-501-5p, hsa-miR-122-5p, hsa-miR-1269a, hsa-miR-556-5p, hsa-miR-548v, hsa-miR-183-3p, hsa-miR-6514-5p, hsa-miR-6854-5p, hsa-miR-6874-3p, hsa-miR-6875-3p, hsa-miR-492, hsa-miR-6769a-3p, hsa-miR-6732-5p, hsa-miR-3180-5p, hsa-miR-30c-5p, hsa-miR-3972, hsa-miR-6501-5p, hsa-miR-5581-3p,
hsa-miR-4685-5p, hsa-miR-1827, hsa-miR-3616-3p, hsa-miR-6894-3p, hsa-miR-342-3p, hsa-miR-6816-5p, hsa-miR-6515-3p, hsa-miR-489-3p, hsa-miR-6083, hsa-miR-885-5p, hsa-miR-484, hsa-miR-30c-1-3p, hsa-miR-449b-5p, hsa-miR-7-5p, hsa-miR-6842-3p, hsa-miR-1914-5p, hsa-miR-510-3p, hsa-miR-6516-3p, hsa-miR-605-3p, hsa-miR-411-3p, hsa-miR-6090, hsa-miR-4528, hsa-miR-647, hsa-miR-3156-3p, hsa-miR-514a-3p,
hsa-miR-4511, hsa-miR-378g, hsa-miR-1283, hsa-miR-5681a, hsa-miR-4263, hsa-miR-4427, hsa-miR-6129, hsa-miR-648, hsa-miR-509-3p, hsa-miR-6885-3p, hsa-miR-3184-5p, hsa-miR-1294, hsa-miR-6741-5p, hsa-miR-16-5p, hsa-miR-4464, hsa-miR-1273h-5p, hsa-miR-6125, hsa-miR-4649-5p, hsa-miR-3918, hsa-miR-141-3p, hsa-miR-3200-5p, hsa-miR-6735-3p, hsa-miR-6073, hsa-miR-608, hsa-miR-942-3p,
hsa-miR-6799-5p, hsa-miR-19b-3p, hsa-miR-4716-3p, hsa-miR-135a-5p, hsa-miR-552-5p, hsa-miR-190a-3p, hsa-miR-649, hsa-miR-208b-3p, hsa-miR-506-3p, hsa-miR-3154, hsa-miR-596, hsa-miR-889-5p, hsa-miR-6829-5p, hsa-miR-6824-3p, hsa-miR-556-3p, hsa-miR-4778-3p, hsa-miR-589-5p, hsa-miR-6795-5p, hsa-miR-6776-3p, hsa-miR-203b-5p, hsa-miR-640, hsa-miR-6778-5p, hsa-miR-4790-3p, hsa-miR-411-5p, hsa-miR-30e-5p,
hsa-miR-6795-3p, hsa-miR-4280, hsa-miR-4782-5p, hsa-miR-371b-3p, hsa-miR-424-3p, hsa-miR-4707-3p, hsa-miR-6796-5p, hsa-miR-550b-3p, hsa-miR-337-3p, hsa-miR-3138, hsa-miR-3194-5p, hsa-miR-6868-5p, hsa-miR-4758-5p, hsa-miR-7-1-3p, hsa-miR-6748-5p, hsa-miR-6505-5p, hsa-miR-4472, hsa-miR-4271, hsa-miR-4633-3p, hsa-miR-3613-3p, hsa-miR-488-5p, hsa-miR-323a-3p, hsa-miR-4521, hsa-miR-1343-3p, hsa-miR-1238-3p,
hsa-miR-3133, hsa-miR-1304-3p, hsa-miR-8066, hsa-miR-30a-5p, hsa-miR-6811-3p, hsa-miR-4495, hsa-miR-524-5p, hsa-miR-4756-5p, hsa-miR-9-3p, hsa-miR-196a-5p, hsa-miR-936, hsa-miR-34b-3p, hsa-miR-17-5p, hsa-miR-4666b, hsa-miR-6865-5p, hsa-miR-6510-3p, hsa-miR-3129-3p, hsa-miR-6770-5p, hsa-miR-7107-5p, hsa-miR-92a-2-5p, hsa-miR-6840-3p, hsa-miR-6891-3p, hsa-miR-548j-5p, hsa-miR-6841-5p, hsa-miR-1269b,
hsa-miR-7114-5p, hsa-miR-4493, hsa-miR-1226-3p, hsa-miR-6504-5p, hsa-miR-19b-2-5p, hsa-miR-140-3p, hsa-miR-584-5p, hsa-miR-208a-3p, hsa-miR-3128, hsa-miR-6782-5p, hsa-miR-1271-5p, hsa-miR-4450, hsa-miR-5585-5p, hsa-miR-93-3p, hsa-miR-5194, hsa-miR-34c-3p, hsa-miR-190a-5p, hsa-miR-18a-5p, hsa-miR-4666a-3p, hsa-miR-3662, hsa-miR-2113, hsa-miR-1236-3p, hsa-miR-6858-5p, hsa-miR-488-3p, hsa-miR-29b-2-5p,
hsa-miR-361-3p, hsa-miR-4537, hsa-miR-6768-5p, hsa-miR-588, hsa-miR-423-5p, hsa-miR-4457, hsa-miR-4673, hsa-miR-5698, hsa-miR-652-3p, hsa-miR-6888-5p, hsa-miR-6848-5p, hsa-miR-6502-5p, hsa-miR-3606-5p, hsa-miR-1296-5p, hsa-miR-219a-1-3p, hsa-miR-520f-3p, hsa-miR-466, hsa-miR-520c-3p, hsa-miR-1229-3p, hsa-miR-6791-3p, hsa-miR-5091, hsa-miR-5089-5p, hsa-miR-6765-3p, hsa-miR-1275, hsa-miR-129-5p,
hsa-miR-642a-5p, hsa-miR-432-5p, hsa-miR-33a-3p, hsa-miR-5002-3p, hsa-miR-1266-5p, hsa-miR-3135b, hsa-miR-4762-5p, hsa-miR-210-3p, hsa-miR-5581-5p, hsa-miR-376a-5p, hsa-miR-3614-5p, hsa-miR-195-5p, hsa-miR-922, hsa-miR-4668-5p, hsa-miR-548h-3p, hsa-miR-532-3p, hsa-miR-5693, hsa-miR-1258, hsa-miR-660-3p, hsa-miR-513a-3p, hsa-miR-21-3p, hsa-miR-6868-3p, hsa-miR-4700-5p, hsa-miR-892c-5p, hsa-miR-1343-5p,
hsa-miR-6828-5p, hsa-miR-6755-5p, hsa-miR-491-5p, hsa-miR-509-3-5p, hsa-miR-504-3p, hsa-miR-6871-3p, hsa-miR-937-5p, hsa-miR-4503, hsa-miR-607, hsa-miR-4784, hsa-miR-4463, hsa-miR-6780b-5p, hsa-miR-212-5p, hsa-miR-486-5p, hsa-miR-486-3p, hsa-miR-4261, hsa-miR-6739-5p, hsa-miR-4268, hsa-miR-6837-3p, hsa-miR-654-5p, hsa-miR-513a-5p, hsa-miR-4481, hsa-miR-3150a-3p, hsa-miR-2054, hsa-miR-4452,
hsa-miR-920, hsa-miR-3678-3p, hsa-miR-4742-3p, hsa-miR-148b-5p, hsa-miR-151a-3p, hsa-miR-4519, hsa-miR-1224-5p, hsa-miR-548t-5p, hsa-let-7b-5p, hsa-miR-5590-5p, hsa-miR-4731-3p, hsa-miR-192-3p, hsa-miR-106b-3p, hsa-miR-4320, hsa-miR-6848-3p, hsa-miR-548ak, hsa-miR-4425, hsa-miR-3664-3p, hsa-miR-150-3p, hsa-miR-3689f, hsa-miR-6856-3p, hsa-miR-6752-5p, hsa-miR-3689a-5p, hsa-miR-4504, hsa-miR-521,
hsa-miR-3977, hsa-miR-548av-5p, hsa-miR-4729, hsa-let-7e-5p, hsa-miR-6513-3p, hsa-miR-2861, hsa-miR-3176, hsa-miR-4715-3p, hsa-miR-3136-5p, hsa-miR-4531, hsa-miR-656-3p, hsa-miR-744-5p, hsa-miR-1276, hsa-miR-96-5p, hsa-miR-4768-3p, hsa-miR-4252, hsa-miR-19a-5p, hsa-miR-3666, hsa-miR-660-5p, hsa-miR-4509, hsa-miR-4650-5p, hsa-miR-6739-3p, hsa-miR-6756-3p, hsa-miR-520a-3p, hsa-miR-4636,
hsa-miR-182-5p, hsa-miR-6853-5p, hsa-miR-6505-3p, hsa-miR-6895-3p, hsa-miR-519e-3p, hsa-miR-3160-3p, hsa-miR-4433a-3p, hsa-miR-1323, hsa-miR-10b-3p, hsa-miR-1307-3p, hsa-miR-6777-3p, hsa-miR-4269, hsa-miR-4641, hsa-miR-6776-5p, hsa-miR-3177-5p, hsa-miR-3714, hsa-miR-548l, hsa-miR-6862-5p, hsa-miR-485-5p, hsa-miR-1252-5p, hsa-miR-4762-3p, hsa-miR-4293, hsa-miR-4639-3p, hsa-miR-6830-5p, hsa-miR-4253,
hsa-miR-18b-5p, hsa-miR-4714-3p, hsa-miR-122-3p, hsa-miR-6874-5p, hsa-miR-6501-3p, hsa-miR-18a-3p, hsa-miR-498-5p, hsa-miR-5696, hsa-miR-4695-3p, hsa-miR-148a-3p, hsa-miR-4524b-3p, hsa-miR-4671-3p, hsa-miR-33b-5p, hsa-miR-6819-5p, hsa-miR-646, hsa-miR-4677-5p, hsa-miR-483-3p, hsa-miR-3187-3p, hsa-miR-760, hsa-miR-376c-3p, hsa-miR-758-3p, hsa-miR-6892-3p, hsa-miR-3164, hsa-miR-8073, hsa-miR-1185-1-3p,
hsa-miR-376b-3p, hsa-miR-4724-5p, hsa-miR-6854-3p, hsa-miR-6738-5p, hsa-miR-487b-5p, hsa-miR-650, hsa-miR-4284, hsa-miR-10a-5p, hsa-miR-3620-5p, hsa-miR-5087, hsa-miR-5571-5p, hsa-miR-188-5p, hsa-miR-8057, hsa-miR-181b-5p, hsa-miR-4505, hsa-miR-6802-5p, hsa-miR-593-3p, hsa-miR-4517, hsa-miR-562, hsa-miR-4418, hsa-miR-6802-3p, hsa-miR-495-3p, hsa-miR-127-5p, hsa-miR-4444, hsa-miR-3149,
hsa-miR-548d-3p, hsa-miR-4496, hsa-miR-6878-3p, hsa-miR-4661-3p, hsa-miR-6869-5p, hsa-miR-6126, hsa-miR-4654, hsa-miR-4735-5p, hsa-miR-6762-5p, hsa-miR-1298-3p, hsa-miR-6815-5p, hsa-miR-4763-5p, hsa-miR-676-5p, hsa-miR-5697, hsa-miR-526b-5p, hsa-miR-5583-5p, hsa-miR-6855-3p, hsa-miR-6846-3p, hsa-miR-654-3p, hsa-miR-548az-3p, hsa-miR-7977, hsa-miR-548x-5p, hsa-miR-4445-3p, hsa-miR-1290, hsa-miR-5572,
hsa-miR-6888-3p, hsa-miR-375-3p, hsa-miR-4282, hsa-miR-3174, hsa-miR-185-5p, hsa-miR-6841-3p, hsa-miR-26b-5p, hsa-miR-6821-5p, hsa-miR-125a-3p, hsa-miR-590-3p, hsa-miR-490-3p, hsa-miR-6873-3p, hsa-miR-4789-3p, hsa-miR-1268a, hsa-miR-6820-5p, hsa-miR-525-5p, hsa-miR-3661, hsa-miR-99b-5p, hsa-miR-5692b, hsa-miR-6511b-5p, hsa-miR-4786-3p, hsa-miR-5189-3p, hsa-miR-5193, hsa-miR-126-5p, hsa-miR-1247-3p,
hsa-miR-7855-5p, hsa-miR-1273h-3p, hsa-miR-548f-5p, hsa-miR-19a-3p, hsa-miR-3935, hsa-miR-187-5p, hsa-miR-181c-5p, hsa-miR-154-3p, hsa-miR-539-5p, hsa-miR-100-3p, hsa-miR-5584-5p, hsa-miR-130b-5p, hsa-miR-6715a-3p, hsa-miR-641, hsa-miR-3674, hsa-miR-507, hsa-miR-3934-3p, hsa-miR-518c-3p, hsa-miR-502-3p, hsa-miR-135b-3p, hsa-miR-6793-3p, hsa-miR-3664-5p, hsa-miR-6766-5p, hsa-miR-3187-5p, hsa-miR-877-3p,
hsa-miR-3692-3p, hsa-miR-6789-5p, hsa-miR-4723-5p, hsa-miR-4701-3p, hsa-miR-6754-3p, hsa-miR-600, hsa-miR-208a-5p, hsa-miR-6833-5p, hsa-miR-613, hsa-miR-8087, hsa-miR-4277, hsa-miR-642b-5p, hsa-miR-6759-5p, hsa-miR-5002-5p, hsa-miR-147a, hsa-miR-4520-5p, hsa-miR-548h-5p, hsa-miR-668-3p, hsa-miR-4747-5p, hsa-miR-4759, hsa-miR-7843-3p, hsa-miR-586, hsa-miR-6747-5p, hsa-miR-3132, hsa-miR-193b-3p,
hsa-miR-5008-5p, hsa-miR-4266, hsa-miR-92b-3p, hsa-miR-1179, hsa-miR-542-5p, hsa-miR-1233-3p, hsa-miR-548au-5p, hsa-miR-1273c, hsa-miR-4539, hsa-miR-4436a, hsa-miR-6759-3p, hsa-miR-4773, hsa-miR-645, hsa-miR-767-5p, hsa-miR-548as-5p, hsa-miR-3689d, hsa-miR-548u, hsa-miR-548ai, hsa-miR-384, hsa-miR-5186, hsa-miR-661, hsa-miR-6794-3p, hsa-miR-218-5p, hsa-miR-8062, hsa-miR-542-3p,
hsa-miR-561-3p, hsa-miR-513b-3p, hsa-miR-6838-5p, hsa-miR-7158-3p, hsa-miR-219b-5p, hsa-miR-211-5p, hsa-miR-548am-5p, hsa-miR-2682-3p, hsa-miR-6817-3p, hsa-miR-4761-5p, hsa-miR-623, hsa-miR-4697-5p, hsa-miR-4696, hsa-miR-890, hsa-miR-181a-2-3p, hsa-miR-106a-3p, hsa-miR-2277-3p, hsa-miR-4420, hsa-miR-122b-3p, hsa-miR-624-3p, hsa-miR-892c-3p, hsa-miR-5093, hsa-miR-329-5p, hsa-miR-4739, hsa-miR-7109-5p,
hsa-miR-103b, hsa-miR-330-3p, hsa-miR-129-2-3p, hsa-miR-3121-5p, hsa-miR-1288-5p, hsa-miR-1207-5p, hsa-miR-4492, hsa-miR-365b-5p, hsa-miR-550b-2-5p, hsa-miR-5192, hsa-miR-1260b, hsa-miR-4305, hsa-miR-128-1-5p, hsa-miR-655-3p, hsa-miR-4538, hsa-miR-550a-3p, hsa-miR-196b-5p, hsa-miR-6835-5p, hsa-miR-766-3p, hsa-miR-376a-3p, hsa-miR-3688-5p, hsa-miR-6746-5p, hsa-miR-6716-5p, hsa-miR-711, hsa-miR-4753-3p,
hsa-miR-8070, hsa-miR-1208, hsa-miR-7162-3p, hsa-miR-3120-5p, hsa-miR-1909-3p, hsa-miR-421, hsa-miR-4443, hsa-miR-6771-3p, hsa-miR-6824-5p, hsa-miR-598-3p, hsa-miR-3145-5p, hsa-miR-382-5p, hsa-miR-548g-3p, hsa-miR-5589-5p, hsa-miR-4534, hsa-miR-3646, hsa-miR-6851-5p, hsa-miR-622, hsa-miR-4691-5p, hsa-miR-532-5p, hsa-miR-20b-3p, hsa-miR-576-3p, hsa-miR-1225-3p, hsa-miR-7973, hsa-miR-4790-5p,
hsa-miR-6507-5p, hsa-miR-6511a-5p, hsa-miR-7849-3p, hsa-miR-4711-3p, hsa-miR-4524b-5p, hsa-miR-329-3p, hsa-miR-4701-5p, hsa-miR-495-5p, hsa-miR-29c-3p, hsa-miR-4677-3p, hsa-miR-302d-3p, hsa-miR-6832-3p, hsa-miR-6754-5p, hsa-miR-6893-5p, hsa-miR-8060, hsa-miR-2392, hsa-miR-6730-3p, hsa-miR-593-5p, hsa-miR-6516-5p, hsa-miR-576-5p, hsa-miR-302a-5p, hsa-miR-616-5p, hsa-miR-4513, hsa-miR-6864-3p, hsa-miR-5683,
hsa-miR-26b-3p, hsa-miR-5006-3p, hsa-miR-7157-5p, hsa-miR-663b, hsa-miR-4740-5p, hsa-miR-6820-3p, hsa-miR-19b-1-5p, hsa-miR-8063, hsa-miR-671-5p, hsa-miR-1321, hsa-miR-6864-5p, hsa-miR-3667-3p, hsa-miR-4486, hsa-miR-23b-3p, hsa-miR-513c-5p, hsa-miR-940, hsa-miR-3143, hsa-miR-5197-5p, hsa-miR-6756-5p, hsa-miR-92b-5p, hsa-miR-1468-3p, hsa-miR-208b-5p, hsa-miR-3668, hsa-miR-4742-5p, hsa-miR-513b-5p,
hsa-miR-4264, hsa-miR-1265, hsa-miR-6089, hsa-miR-548o-5p, hsa-miR-7155-5p, hsa-miR-548aj-5p, hsa-miR-6715b-5p, hsa-miR-6736-5p, hsa-miR-7-2-3p, hsa-miR-1229-5p, hsa-miR-4649-3p, hsa-miR-548bb-5p, hsa-miR-6870-3p, hsa-miR-5685, hsa-miR-3923, hsa-let-7f-2-3p, hsa-miR-1272, hsa-miR-6837-5p, hsa-miR-675-3p, hsa-miR-487a-3p, hsa-miR-449a, hsa-miR-4726-3p, hsa-miR-606, hsa-miR-4508, hsa-miR-500b-3p,
hsa-miR-214-3p, hsa-miR-1281, hsa-miR-202-3p, hsa-miR-1234-3p, hsa-miR-708-5p, hsa-miR-3622b-5p, hsa-miR-5579-5p, hsa-miR-519a-3p, hsa-miR-218-1-3p, hsa-miR-224-5p, hsa-miR-124-5p, hsa-miR-3166, hsa-miR-379-3p, hsa-miR-5571-3p, hsa-miR-454-5p, hsa-miR-1228-3p, hsa-miR-30d-5p, hsa-miR-4447, hsa-miR-4714-5p, hsa-miR-615-5p, hsa-miR-1304-5p, hsa-miR-8089, hsa-miR-8064, hsa-miR-6790-5p, hsa-miR-30e-3p,
hsa-miR-511-5p, hsa-miR-4705, hsa-miR-7110-3p, hsa-miR-3125, hsa-let-7f-5p, hsa-miR-587, hsa-miR-6515-5p, hsa-miR-6733-3p, hsa-miR-570-3p, hsa-miR-1251-3p, hsa-miR-497-3p, hsa-miR-889-3p, hsa-miR-522-3p, hsa-miR-210-5p, hsa-miR-374b-3p, hsa-miR-8068, hsa-miR-6792-3p, hsa-miR-551b-5p, hsa-miR-3926, hsa-miR-4258, hsa-miR-4308, hsa-miR-499a-5p, hsa-miR-6729-3p, hsa-miR-4695-5p, hsa-miR-520d-3p,
hsa-miR-4257, hsa-miR-548x-3p, hsa-miR-580-3p, hsa-miR-4435, hsa-miR-2115-3p, hsa-miR-4518, hsa-miR-4446-5p, hsa-miR-5000-3p, hsa-miR-5690, hsa-miR-4694-5p, hsa-miR-4451, hsa-miR-8085, hsa-miR-6165, hsa-miR-455-3p, hsa-miR-518c-5p, hsa-miR-6719-3p, hsa-miR-4476, hsa-miR-136-3p, hsa-miR-9-5p, hsa-miR-4296, hsa-miR-3919, hsa-miR-6758-5p, hsa-miR-4674, hsa-miR-4635, hsa-miR-6857-5p,
hsa-miR-3189-3p, hsa-miR-5586-3p, hsa-miR-431-5p, hsa-miR-1227-5p, hsa-miR-548at-5p, hsa-miR-6857-3p, hsa-miR-6861-5p, hsa-miR-4651, hsa-miR-942-5p, hsa-miR-6804-3p, hsa-miR-6792-5p, hsa-miR-503-3p, hsa-miR-3663-3p, hsa-miR-136-5p, hsa-miR-23a-3p, hsa-miR-342-5p, hsa-miR-1193, hsa-miR-3670, hsa-miR-519d-3p, hsa-miR-3140-3p, hsa-miR-181d-5p, hsa-miR-3168, hsa-miR-146a-3p, hsa-miR-200c-5p, hsa-miR-620,
hsa-miR-4757-5p, hsa-miR-3659, hsa-miR-6786-3p, hsa-miR-6834-5p, hsa-miR-3665, hsa-miR-3119, hsa-miR-582-5p, hsa-miR-3689c, hsa-miR-1911-3p, hsa-miR-32-3p, hsa-miR-2276-3p, hsa-miR-3146, hsa-miR-4469, hsa-miR-4467, hsa-miR-4307, hsa-miR-4733-5p, hsa-miR-485-3p, hsa-miR-4698, hsa-miR-3649, hsa-miR-15b-3p, hsa-miR-548m, hsa-miR-4785, hsa-miR-6783-3p, hsa-miR-6499-3p, hsa-miR-3974

microRNA set: ubiquitin protein ligase activity (GO:0061630)
